Conceptus
Homo sapiens, Enrichr library Jensen TISSUES

Set type: genes or proteins expressed in a tissue or cell type
Resource: http://tissues.jensenlab.org/

Genes (34):
ETS2, NLRP7, HOXA10, WNT7A, PRL, PTGES, ISG20, AKR1C3, SLC7A2, USE1, OXT, CDKN1C, ASCL2, CSH1, MX2, ISG15, IGFBP1, PGR, SLC38A11, PGF, IGF1, IFNA1, CSH2, UROD, KNL1,
IGF2, PTGS2, PLET1, ZSWIM4, KHDC3L, OTP, OAS1, RSAD2, OXTR
